Gene list: NCI-H1651
Species: Homo sapiens
Database: Harmonizome dataset Klijn et al., Nat. Biotechnol., 2015 Cell Line Gene CNV Profiles
Description: disease: adenocarcinoma; non-small cell lung cancer (Cell Line Ontology, CLO_0008008)
Set type: cell line
Association: gene-cell line associations by copy number variation of gene across cell lines
Measurement: copy number variation by microarray

High copy number (1644):
MIR193A, ZNF826P, ZNF33A, LOC100129055, ZNF626, MIR4724, MIR4725, HSD17B7P2, UTP6, MIR365B, COPRS, ZNF37A, SEPTIN7P9, ZNF14, LOC100287160, ZNF25, LINC00999, TRIM31, TRIM26, LINC01015, HLA-J, POLR1HASP, HCG9, RNF39, PPP1R11,
POLR1H, IFITM4P, HCG4, LOC554223, HLA-L, HLA-F-AS1, HLA-G, UBD, GABBR1, OR2H2, MOG, SNORD32B, ZNF675, TRIM15, GPR25, HLA-F, SNCA-AS1, MMRN1, ZFP57, ALDH1B1, IGFBPL1, SHB, SLC25A51, MIR1278, B3GALT2,
CDC73, ZNF101, ZNF33BP1, ZNF248, RAI14, PARD3-DT, RAB11FIP4, CNTNAP3, INAVA, HLA-A, TRIM10, TRMT10B, DCAF10, EXOSC3, CAMSAP2, CUL2, ACTR3BP5, MTRNR2L7, ANKRD30A, RPSA2, ZSWIM2, LOC100288310, OR4M1, OR4Q3, ZNF438,
SBSPON, TERF1, KIF24, UBAP1, SNORD121A, UBAP2, DCAF12, PRLR, AGXT2, DNAJC21, RAD1, BRIX1, TTC23L, FAM220BP, FAM95C, FAM201A, ANKRD18A, ARHGAP12, RAB18, KIF21B, CACNA1S, TFPI, CALCRL, FAM171B, ITGAV,
ZC3H15, CCNY, HLA-H, LOC646813, HLA-E, TRIM40, ZNF681, OR4K1, HCG4B, OR4K5, OR4K2, OR4N2, FRMPD1, KCNB2, SPMIP6, MYORG, NUDT2, ZNF43, MKX, FAM219A, LOC100507663, GPR137B, PRKAB2, ZEB1, RPL7,
RDH10, STAU2-AS1, PDIA3P1, ZEB1-AS1, LOC100505502, LOC388813, FMO5, SAMSN1-AS1, KIF5B, CNTFR, DCTN3, RPP25L, CNTFR-AS1, ARID3C, SIGMAR1, LOC730098, GALT, CCL27, IL11RA, PTCHD3, CCL19, DNAI1, ENHO, SPATA31F1, CCL21,
SAMSN1, DNAJC10, GNL1, NCKAP1, FRZB, ZFP62, LINC00847, HEIH, PTPRC, ZNF100, LOC641367, LINC00664, ZNF85, ZNF429, ZNF737, DDX59, KIF14, ZNF493, EPC1, ZNF714, ZNF430, LOC100130301, LYST, LGALS8, MIR1537,
ZNF738, ZNF708, LOC100507311, LOC400682, SELENOP, CCDC152, ODAD2, CHD1L, CREM, MIR3611, STAU2, HEATR1, ZNF669, LINC02897, MIR1270, NUP35, DUSP19, EDARADD, ERO1B, CNST, BTNL8, GLRX2, RO60, UCHL5, ZNF431,
B3GALNT2, GNG4, ZNF124, OPA1-AS1, LGALS8-AS1, RGS2, MAPK8IP3, RGS1, PNN, FH, SEC23A, DAB2, TRAPPC6B, JPT2, MIR3177, TBCE, GGPS1, ZNF486, LOC255654, LINC00639, SLC1A3, RGS13, MIR4426, GEMIN2, AFAP1-AS1,
FBXO33, MIA2, LOC100288846, JPH1, CRAMP1, OPA1, MIR181A1HG, NOX4, IFT140, TPSG1, TFB2M, TPSB2, CACNA1H, TPSAB1, TPSD1, MIR181B1, MIR181A1, MRPS30, MIR3123, BRINP3, LOC100506674, TSHZ3, SOX8, NAALAD2, SORCS2,
FOLH1B, TRIM77, TRIM49D2, TRIM53AP, TRIM51EP, TRIM64B, TRIM49, TRIM64, UBTFL1, TRIM49C, TRIM49D1, SH3TC1, PSAPL1, TADA2B, MIR4274, MIR378D1, MBIP, LOC100129931, RGS7, FLJ39080, MIR2052, ZNF75A, TIGD7, LINC00921, ZNF263,
SLC2A9, RHOT2, JMJD8, WDR24, FBXL16, STUB1, RHBDL1, UNKL, GNPTG, TSR3, BAIAP3, UBE2I, ACOX3, TRMT44, CIAO3, CCDC78, GS52, METRN, HAGHL, ANTKMT, CRMP1, C1QTNF8, WDR1, SSTR5, SSTR5-AS1,
SMYD3, MIR4798, GRPEL1, MIR4503, RGS21, TMEM204, MIR3138, ZNF518B, TBC1D14, CLNK, ZNF670, CFAP184, TMED11P, FLJ35816, SPON2, C4orf50, RNF212, UBE2W, LY96, JAKMIP1, TMEM70, ELOC, DNAH5, ABLIM2, PI15,
FLYWCH1, SLC25A21-AS1, WDR90, LOC100130285, LOC100287175, MCRIP2, METTL26, LINC00624, ZFYVE28, SLX4, MIR95, SLC75A1, HTRA3, CREBBP, OR1F1, ADD1, TRNT1, CRBN, EVC, EME2, MRPS34, NME3, SPSB3, NUBP2, GDAP1,
UQCC4, LOC440704, MEFV, SNX6, WFS1, OR2C1, PPP2R2C, RNU1-28P, RNU1-27P, EAPP, CFAP99, LOC285484, GAK, GREP1, PAQR4, PKMYT1, KREMEN2, CLDN9, RAB11FIP3, IFT38, TMEM175, NLRC3, EVC2, PTCSC3, C16orf90,
MIR5587, LINC00235, FLYWCH2, CAPN15, FGF10, WFIKKN1, CYTL1, DGKQ, HCFC1R1, LOC100128770, BICDL2, THOC6, RNF4, IDUA, SLC26A1, FGFRL1, LINC00955, RGS18, CCDC154, RAB40C, OR1F2P, ZNF200, MRPL28, IGFALS, NSD2,
SCARNA22, LETM1, LUC7L, PRSS22, MAN2B2, TNFRSF12A, FLJ36777, SH3BP2, PRSS30P, FAM193A, MIR5681A, MIR5681B, CLDN6, TNIP2, MIR3180-5, MIR4516, MSX1, TELO2, PKD1, LYAR, ZBTB49, FOXA1, CASKIN1, TMEM128, SNORD60,
SNHG19, TRAF7, RAB26, HAGH, MXD4, HAUS3, MIR4800, OTOP1, MIR1225, KIAA0232, ZSCAN10, MMP25, HBA1, HBQ1, TSC2, NELFA, LOC100507419, ZNF213, ZNF205-AS1, ZNF205, ZNF213-AS1, MLST8, MAPKBP1, ASPNAT, PGP,
MTRNR2L4, ZNF174, ZSCAN32, BRICD5, JMJD7, TTC6, MIR943, POLN, MIPOL1, ADCY9, BRMS1L, RALGAPA1, PRSS21, PRSS41, IL5RA, PIGQ, NHLRC4, FAHD1, PTX4, TRAP1, MRFAP1, CAPN3, JMJD7-PLA2G4B, ZNF597, CPLX1,
ZNF106, GANC, PRR35, UBN1, LOC100129917, DNASE1, MIR3176, CORO7-PAM16, CORO7, PCGF3, GLIS2, PAM16, VASN, GLYR1, SMIM22, ROGDI, SEPTIN12, CFL2, HBM, MGA, VPS39, HBA2, RTF1, TYRO3, BAZ1A,
MIR627, TMEM87A, NAA60, TSPAN18, PPL, EPB42, NTHL1, NHERF2, STK32B, CNTN4, IL32, HAUS2, SNAP23, LRRC57, CCNDBP1, CLCN7, ZNF500, CASP16P, STARD9, CRISPLD1, MGRN1, NMRAL1, DNAJA3, CDIP1, HMOX2,
NICOL1, LOC93622, MEIOB, TP53I11, TGM5, TGM7, HS3ST6, PDE6B, ZG16B, ATP5ME, MYL5, SLC49A3, NFKBIA, PDE1A, PPP2R3C, FAM177A1, UBALD1, SRP54-AS1, IGBP1P1, NUDT16L1, SRP54, DNAAF8, ANKS3, CDAN1, HBZ,
NDUFAF1, NUSAP1, MIR626, ANKRD30BP2, INSM2, RNF151, GFER, TBL3, NOXO1, ZNF598, SNORA64, SNHG9, MSRB1, NPW, SNORA10, SYNGR3, RPL3L, SNORA78, RPS2, NDUFB10, CNTN6, MPG, RHBDF1, RPAP1, ITPKA,
BCL9, ACP6, LINC00254, NPRL3, RBFOX1, C16orf96, LTK, FGFR3, PLA2G4F, SLC25A21, TFAP4, INO80, SNRNP25, CALB1, POLR3K, GJA5, SRL, SNCA, OIP5, PLA2G4B, LOC100507501, PIGG, FAM74A1, SPATA31A1, TMEM62,
ZNF423, NOD2, PLA2G4D, SPTBN5, CBLN1, METTL22, PLD5, C16orf89, SEC14L5, APLF, FBXO48, OXNAD1, CIITA, RFTN1, UBR1, TTBK2, MIR4310, LOC100289090, XYLT1, TVP23A, C16orf78, FRMD5, CYLD, NAGPA-AS1, NAGPA,
MRFAP1L1, BLOC1S4, S100P, GOLGA8A, ZNF728, MIR1233-1, ZNF730, CNTN4-AS2, PIN4P1, EHD4, OIP5-AS1, CHP1, SNX20, DPH6, LOC441601, DPH3, EXD1, DDX11L10, CPPED1, NUBP1, ZNF492, LOC221122, PLA2G4E, DPH6-DT, SALL1,
SOD1P2, CHORDC1, PRDM11, LOC374890, GOLGA2P9, RSL1D1, FYB1, MIR4718, BCAR4, GALNT15, TXNDC11, ZNF99, MYO10, TEKT5, HAPSTR1, NKD1, GRIN2A, ABCC1, MEIS2, SNN, GSPT1, C1D, DAZL, HNF4G, LOC399886,
VPS35L, CDIN1, LOC100505564, DEXI, PROCA1, SNORD4B, SNORD4A, TLCD1, SNORD42B, SNORD42A, RPL23A, RAB34, CD82, LITAF, PROKR1, ZC3H7A, ZNF770, MIR3942, AQR, KNOP1, GULP1, OR4C13, OR4C12, SLC12A6, IRX5,
CRNDE, USP7, DNAAF10, GOLGA8DP, MIR4509-1, GOLGA6L1, ZNF721, NOP10, CLEC16A, SDF2, SUPT6H, NDUFS3, FAM180B, C1QTNF4, TENT4B, MTCH2, KBTBD4, PTPMT1, LOC145845, ALG1, CSNK1A1P1, BMERB1, TCF12, ABCC6, GKN1,
TNFRSF17, GOLM2, NUTM1, ANP32AP1, LPCAT4, HEATR3, DNAH6, LOC1720, ZNF729, DIRC1, CHAC1, ALDH1A2, NFU1, GFPT1, TMBIM6, GDE1, MIR561, CNEP1R1, PNO1, PPP3R1, POLR2M, ZNF91, LOC100288619, NEK8, TMEM114,
CHST1, GTPBP4, DGKA, MARF1, DLL4, WDR37, SETD1A, LOC400499, BMP10, PMEL, ZNF804A, TUBA1C, HSD3B7, CTF1, FBXL19-AS1, MIR762, BCL7C, FBXL19, WDR72, ANTXR1, IRX6, MIR3179-3, MIR3180-3, NOMO2, PLEK,
ABCC6P1, SHISA9, ASIC1, TMC5, MIR4510, ADCY2, LOC440040, FMNL3, PRPF40B, CCP110, CDK2, FAM186B, ZNF98, DNAJC22, RAB5B, STX4, EMC4, LOC145783, NOMO1, AQP5, SMARCD1, FUNDC2P2, NDE1, TMC7, PRPH,
SUCLG1, MIR484, N4BP1, NIPA2, IDI2, ARHGAP25, LARP4B, ZNF724, GPD1, MMP2, ORAI3, MYH11, COX6A2, ITGAD, MIR4519, LMF1, CERKL, SYT13, RSL24D1, HOXD1, STX1B, SF3B5, BLTP2, EMP2, GCOM1,
ALX4, LOC100133299, GKN2, PRSS53, BCDIN3D-AS1, BCDIN3D, CYFIP1, FAIM2, ZNF257, VKORC1, IKZF4, RPS26, SPATS2, ZNF646, TMEM198B, MMP19, AQP6, SUOX, MCRS1, LOC100335030, HAGLR, POLDIP2, MIR4723, TNFAIP1, VMA12,
DNAJC14, SARNP, ORMDL2, FSIP2, FLJ32790, LINC02911, LINC00919, LOC100507480, TMEM97, TUBA1A, KCNH3, CCDC141, ZNF676, TROAP, C1QL4, LPCAT2, AQP2, CRY2, ABCC6P2, NPIPA2, NPIPA3, LOC100652777, TAF3, PLA2G10, BASP1-AS1,
NOMO3, LOC399491, PKD1P1, MIR3179-2, MIR3180-2, CAPNS2, COQ7, PYM1, TUBGCP5, BRD7, MIR3606, SLC35C1, PA2G4, GOLGA8B, MIR1233-2, TUBA1B, ADCY7, LARGE2, ERBB3, MYG1, CFAP263, PRSS54, MIR548AE1, HOXD4, HOXD3,
MIR10B, RRN3, COX14, UNC13C, IFT20, LOC100288162, ARL6IP1, RPS15A, SMG1, IDI2-AS1, FUS, RACGAP1, IRX3, DIP2C, PJVK, PLEKHA3, FKBP7, SEBOX, TRIM72, PYDC1, RETREG1, IPO5P1, TNP2, IDI1, ADARB2,
NABP1, MIR3179-1, MIR3180-1, NPIPA1, MIR3670-1, MIR3670-2, SOCS1, MIR1246, TRABD2A, MIR3126, PEX16, BFAR, CELF1, MIR1972-2, MIR1972-1, NCKAP5L, PYCARD, PRM3, PRM2, NEUROD1, PDXDC1, ITPRIPL2, FREY1, SESTD1, CERS5,
RAPSN, LOC100130744, LOC100507073, LARP4, COL3A1, EEF2KMT, MYO1E, ZNF668, CNRIP1, RAB27A, VPS18, PFDN5, LINC01233, MAPK8IP1, SS18, LINC00200, ADGRG5, ZNF385B, LRP4-AS1, VTN, RSKR, LRP4, ESPL1, SPAG5-AS1, CKAP5,
MIR1245A, MIR1245B, TRIO, PACSIN3, ARFGAP2, ZC3H10, RPL41, OR4S1, CCDC102A, LOC100653086, OTULINL, OTULIN, PYCARD-AS1, ESYT1, LOC100507384, CSNK2A2, DIP2C-AS1, MIR5699, RND1, CAVIN2, CASC16, AAAS, CGNL1, LOC283332, CNGB1,
CFAP90, MIR3180-4, PRSS36, AGBL2, CEP68, TOX3, MPV17L, PRKRA, SPMIP11, KIFC3, KATNB1, PARN, ITGAX, CCNB2, MIR4701, ADCY6, CACNB3, GJD2, GDF11, LINC01116, NPIPA5, TIMD4, STX18-AS1, LOC100506125, DDX23,
ITPRID2, NTAN1, FAM110C, PRM1, ZNF740, MTX2, CCL17, CCL22, IGFBP6, FNBP4, PSMA6, ITGA4, ALKAL2, CES5A, F2, PSMA8, MYO1B, ITGB7, ANKH, SH3YL1, ACP1, FLJ32255, LOC730974, COL5A2, SIAH1,
NUP160, HAVCR1, SP7, MIR3129, SMARCC2, MYL6, LONP2, MRTFB, LOC100507577, MYL6B, MIR2116, LDHAL6B, KMT2D, ITIH2, LINC02716, ZNF208, RHEBL1, CX3CL1, CWC22, EIF2AK2, DHH, BASP1, TRAF4, DRC1, SFTA1P,
BCKDK, SNORD67, MIR5582, WNT1, PRSS8, KAT8, CFAP20, SOAT2, MIR1258, FAM186A, DDN, SPRYD3, LMBR1L, LOC153684, LOC100132356, OR4C45, OR4C3, SPRED2, COQ9, POLR2C, CIAPIN1, DOK4, EXT2, ANXA2R, CSAD,
SLC61A1, SLC39A13, ABCC12, LOC100507534, DDB2, LOC283070, ABCC11, LOC388282, PSMC3, PHF21A, ZNF622, MIR4437, VRK2, ATF7IP2, MIR4487, MADD, MIR579, SPI1, ZFR, LOC648987, MIR4637, LOC100128508, LOC100506639, NR1H3, ZNF408,
ACP2, CEP20, ATP5F1C, GNAO1-AS1, LIMA1, ARF3, KIN, WNT10B, PPP1R1C, RARG, LINC00700, ZNF280D, RMI2, OR4A47, MIR548H2, CSTPP1, FKBP11, DRC2, AMBRA1, LOC283856, LETMD1, SLC11A2, LOC388210, ALKBH3, SEC14L1P1,
DNAAF4, MIR1293, ADARB2-AS1, HAVCR2, ADAP2, CSRNP2, QPCT, TFCP2, SLC22A10, GPATCH11, OR4X1, STAT4, STAT1, PRKAG1, LINC00710, HIGD1C, PREPL, OR4X2, MRNIP, CES1P1, ACTC1, TNS2, SPAG5, TLN2, SFMBT2,
NIPA1, ALDOC, FBH1, ATL2, ANKRD16, DGKZ, MIR4688, MDK, PIGS, OSBPL6, PYGO1, MIR628, CHRM4, ZBTB35, TMT1A, MAML1, ITGA7, OR4B1, ATAD5, CDNF, PIERCE2, SLC6A2, DNAAF4-CCPG1, MGAT4B, BLOC1S1,
BLOC1S1-RDH5, CD63, RDH5, RNF111, HSD17B12, PPP1R21, FBXO11, LOC100653057, SARM1, MIR4431, ALKBH3-AS1, TEX9, MNS1, MYBPC3, TBC1D9B, UBE2R2, GNAO1, GINS3, LINC00926, DRC7, RAB1A, PTPRJ, SLC13A2, ACCS, ITGAM,
RBM45, ARHGAP1, LOC100507205, CES1P2, AACSP1, FLJ41757, CCPG1, LOC401177, CAMKMT, TCF7L1, RHOQ, PIGF, TMT1B, GARIN3, CES1, MED7, MMP15, CRIPT, C5orf22, THADA, SULT6B1, GLS, MSH6, TGOLN2, EIF4B,
FOXN2, ZFHX2, RSPRY1, USB1, ARL2BP, THTPA, AP1G2, SPMIP8, RMDN2, ADGRG3, LOC283335, ZNF319, SQSTM1, CREB3L1, SLC3A1, SUB1, DIP2B, PRTG, ADAM10, STON1-GTF2A1L, STON1, TRAPPC8, UNC119, NIPAL4, MIR4733,
GATA3-AS1, MGC15885, API5, CRLF3, FOLH1, RFX7, GOLGA8S, HERC2P7, GOLGA6L22, GOLGA8EP, SLTM, SYT17, MIR423, MIR3184, GATA3, AQP9, NIM1K, LTC4S, MIR1229, TEFM, ACTR2, KANSL2, NDRG4, SNORA2A, MIR1291,
SNORA2C, STAM, NNT, HEATR5B, SNORA2B, CCNT1, LINC00702, ATOH8, MIR3935, HERC2P2, TMSB10, LOC100506235, TTC17, SLC46A1, EBF1, FTO, MIR3161, LINC00701, ANKDD1A, SIX2, LOC400590, FLOT2, FANCL, SPPL2A, ADGRG1,
MIR4458HG, MIR4433A, TTC1, ONECUT1, ADAM19, TAF4B, MIR4636, CORO6, MIR4458, CAPSL, SUZ12P1, ELMOD3, ARL5B, CEBPZ, HARBI1, LOC100130502, LINC01118, PIGB, OTOF, JPH4, NUFIP2, LOC100131510, HACD1, GNLY, ATP6V1E2,
NSRP1, USP39, SFTPB, ITK, SOCS5, MYO5C, BEND7, LOC100507855, FAM222B, ATG13, C2orf68, HNRNPLL, STRN, LOC727944, MIR4480, PLEKHO2, MIR1266, NLRC5, DHRS13, RNF135, MYO5A, CEBPZOS, RETSAT, ABCG5, GDI2,
MINDY2, PPM1B, PSME3IP1, CYFIP2, WDR43, HNRNPKP3, UGT3A1, PIF1, HSP90AB4P, PLLP, ZNF609, ERCC4, RBPMS2, SIX3, SLC1A4, KCMF1, DPRXP4, LOC646021, ATF1, GLDN, MCFD2, LALBA, GTF2A1L, PRKD3, CETP,
SLC6A4, SNORD92, SNORD53, NDUFAF7, ATP5MC2, ITIH5, UPF2, AP4E1, GALM, GAREM1, LRPPRC, ACCSL, CDKL4, RORA, TRMT61B, NUP93, CRIM1, MIR3160-1, MIR3160-2, TMEM236, CELA1, NUP155, CYP1B1-AS1, CCDC3, BIN2,
MIR580, SETD6, LMBRD2, FOXN1, CABLES1, HERPUD1, SPDYA, NF1, CLEC19A, NSUN6, CPLANE1, FTO-IT1, OR8S1, SLC12A3, GOLGA8IP, ZFP36L2, KMO, LYLDT1, SLC8A1-AS1, LINC01126, LOC644838, SLC8A1, FNDC9, ECHDC3, TAOK1,
LINC01119, CRYBA1, LOC283683, LOC729900, WHAMMP3, RSU1, LIPC, MAPK6, SRSF7, TMEM150A, VAMP5, VAMP8, RNF181, POU6F1, LINC01122, CAPRIN1, SIX3-AS1, LRRC37BP1, SH3GL1P2, TMEM247, PPP1CB, MIR1272, TTR, ADRA1B, OXER1,
HAAO, NNT-AS1, LOC100506406, PWWP2A, PHF12, SELENOI, TRIM49B, C5orf52, PRKCE, MYADML, FAM107B, DHRS2, MIR4732, MIR451B, MIR451A, MIR144, TBC1D29P, SERTAD2, ERAL1, TASOR2, EFCAB5, MIR1301, PRORP, PDE11A, CYP1B1,
ASB3, IL15RA, SOX30, DSC1, TP53I13, IMPACT, GNB5, SSH2, ICE2, DCAF13P3, ZNF354A, ANKRD13B, ZNF354B, LOC399715, SLC38A7, B3GNT2, MIR5192, CALCOCO1, UGT3A2, EPAS1, PLEKHH2, NLK, THUMPD2, CHST9, LOC145837,
AMFR, LOC100505774, TMPRSS12, GIT1, HNRNPA3, MIR4444-1, CIB4, SOS1, MIR129-2, TMEM178A, STOML1, GABPB1-IT1, SOS1-IT1, GPR75-ASB3, LOC100288911, DAZAP2, SLC35D4, MIR511, MRC1, TMEM18, ANP32D, SMAGP, MDC1, ANXA2, DSC2,
DYNC2LI1, MIR670HG, TRIM64C, LOC399716, GABPB1-AS1, LOC100506787, OSBPL1A, FOXB1, TUBB, PRR13, AMHR2, C11orf96, CPNE2, ATF7, KLF6, ABCG8, DSC3, GGCX, MIR138-2, DNMT3A, PCBP2, CHD9, CDH6, ABHD15, GEMIN6,
CANX, LOC728819, SKP2, MIR320C2, BBS2, LOC375196, DTNB, PELI1, IL7R, ARHGEF33, LEO1, CAPG, NFE2L2, EVI2A, SEZ6, MAP3K12, NEDD4, LOC339807, NSG2, LOC100652999, TARBP2, NPFF, GOT2, ATP10B, ANP32A,
KRT18P55, ANP32A-IT1, MIR4312, VIT, CORO2B, PPY2P, VPS54, TRIM51G, CLINT1, PLB1, MIR4434, LOC100129781, CIMIP2C, PYY2, TRPM7, EWSAT1, STK10, RNF125, TENM2, VPS13C, MAT2A, LOC100630918, MT1M, MT1E, MT1X,
MT1H, MT1F, MT1G, MT1A, MT1B, MT1IP, MT1DP, MT1JP, MT1L, UGP2, CNOT1, BCL2L10, SRBD1, ABTB2, OR10AD1, TTC7A, ATAD2B, MYO18A, NUDT21
